GO term: regulation of NADP metabolic process
Species: Macaca mulatta
Database: Gene Ontology annotations
Description: Any process that modulates the frequency, rate or extent of NADP metabolic process.
Identifier: GO:1902031
Synonyms: regulation of NADP (oxidized) metabolic process; regulation of NADP (oxidized) metabolism; regulation of NADP (reduced) metabolic process; regulation of NADP (reduced) metabolism; regulation of NADP metabolism; regulation of NADPH metabolic process
Parent terms: is a regulation of purine nucleotide metabolic process
Regulates: regulates NADP+ metabolic process
Child terms with annotated genes: regulation of pentose-phosphate shunt (5)
Aspect: biological process
Evidence codes: IEA electronic annotation

Genes annotated directly (2):
- ME2 (malic enzyme 2): involved in, IEA
- ME1 (malic enzyme 1): involved in, IEA

Further genes annotated to more specific terms (5):
- TIGAR (TP53 induced glycolysis regulatory phosphatase)
- CCND2 (cyclin D2)
- C12orf5
- TP53 (tumor protein p53)
- ALDOB (aldolase, fructose-bisphosphate B)
